Organism: Candida albicans SC5314
Source: Gene Ontology annotations
Aspect: molecular function
Evidence codes: IBA biological aspect of ancestor

Genes annotated directly (1):
- CAALFM_CR01420WA: enables, IBA

GO term: TFIIIC-class transcription factor complex binding
Binding to a general RNA polymerase III transcription factor belonging to the TFIIC complex, one of the factors involved in formation of the preinitiation complex (PIC) by RNA polymerase III.
Identifier: GO:0001156
Synonyms: TFIIIC-class transcription factor binding
Parent terms: is a RNA polymerase III general transcription initiation factor binding
